Gene set: H3K9me3_G1E-ER4_mm9_1
Species: Mus musculus (genes given as human orthologs)
Database: Harmonizome dataset ENCODE Histone Modification Site Profiles
Set type: histone modification site profile
Association: gene-histone modification site profile associations by modification of histone near gene in cell line
Measurement: histone DNA-binding by ChIP-seq

Genes (2194):
SH3RF3, SSR1, HAPLN2, FEZF1, DBX1, RXRG, PPM1L, ITPRIPL2, CPNE8, BOK, CYGB, PRAMEF17, TBX1, CEBPA, PLEK2, PNPLA1, GABBR2, NFATC4, SPHKAP, AXIN2, PABPC1, UBTD2, CIMIP5, SMAD3, CDK5R2,
TBX21, FOSL2, STX3, FOXE1, ADAMTS3, KL, TUBB6, RTN4RL1, TTC14, HOXA5, ZXDA, CHAT, BHLHE23, SVEP1, EBF2, NEXMIF, HOXD3, ZNF503, ADCY9, GAS6, ALCAM, PCDH15, MAN1A1, MSRB3, NBEA,
PCDHB4, GRID2, MIR203A, ADCY5, DPEP3, KLKB1, DTX4, POU4F2, ADORA2A, PDE9A, LIM2, PPP1R3B, LYSMD2, ATF3, AFG2B, ATF4, SLC25A19, CARD10, IL11, KCNJ3, NPHP3, PATJ, FZD2, NEURL1B, ENPEP,
PRELID3A, ENTPD8, TPBG, PTGER3, PPM1E, GSG1L, FOXL2, FZD6, SH3BP5, NEGR1, GABRA2, NKAIN2, ADCY8, GFOD1, CRYBB2, GAD2, EID1, GALNT5, TCEA3, NMNAT2, TMEM270, KHDC3L, TLL1, GNAI1, DNAJC6,
PCDH10, PPP2R5A, CBLN2, MREG, KCNQ4, PFN4, CYP26C1, ARAP2, MYF6, HOXC13, HS3ST3A1, NALF1, PIK3C2B, LHX1, MGMT, PRKCG, B4GALT2, MAP4K4, KDR, PRICKLE2, SNTG2, MAPT, LDOC1, CDH20, NDST3,
NETO1, ADRA2A, SERTM1, MDGA2, BMP2, SLC16A14, MAP3K9, RNF217, SLC14A2, CADM1, BCL3, GLI3, PTGFR, COCH, KLF14, INSIG1, ASPNAT, DKK2, SOX14, LRG1, CRY1, NPPC, LHX6, FBLL1, GATA3,
SMOC2, RHBDF1, COLEC12, OVOL1, C11orf96, SLC13A3, TFAP2C, SBF2, MIR196B, TAPBP, EPB41L3, RTN4R, HSPA12A, VSNL1, ASXL3, MTUS2, S1PR3, KLK8, SLC7A14, LMCD1, ONECUT1, SLC41A2, GALNT16, MCUB, SHC3,
SLC16A11, HLA-DOA, ESPN, TDRD5, RIMKLB, ANKRD55, EMX2, CACNA1G, ELAVL4, LMX1B, NPR3, RGS2, TNFRSF1A, CAPNS2, CABP7, C12orf42, VSIG10, BLVRB, GALR3, PRSS46P, ARHGAP24, ZAR1, CDC42EP3, CHD7, SOX4,
HCN4, MYRIP, HTR6, ZNF827, PCDHGB6, NECAB2, IGDCC4, OSBPL6, SERPINA3, CELSR1, BRSK2, PCDHGC4, CCDC17, WFS1, MEIS2, HSPB1, GRM5, TACR3, SERTAD4, LRATD1, LGI2, GRM8, LOXL1, CYP3A5, KLHL22,
ARHGAP33, GNAS, TTL, IHH, ANKEF1, B4GALT5, SLC35G2, PINLYP, FGD1, PRLHR, RBM46, CASKIN1, PRR16, LHX8, ENC1, TBR1, CLEC12A, CRLF1, GUCA1B, NKX2-4, FEV, EFNB2, TTLL9, NKX2-5, SLC25A31,
GTPBP10, HTR5BP, ADRA1A, ACMSD, ZNF704, ATG4C, ESRP2, MIR9-1, LOC102723903, PRDM8, CCNA1, ARSB, DRD5, PHOX2B, LRRC7, STAG3, TNFSF10, AMPH, DOCK9, PODXL2, SKA1, BEST1, PCSK6, ACOT2, C2CD4C,
PPP1R14C, ZBED3, KRTAP15-1, TANC2, PLEKHG3, NR1H2, HOXA7, LATS2, PCSK2, TNNI3, CA8, NRP2, TRPS1, CREBZF, HDGFL1, MIR34B, TNFRSF11A, PRDM12, ROBO1, C2orf72, CIAO2A, GALR2, RDH5, SAMD7, ZNF483,
TMEM47, RAB37, MTRF1, NKX2-3, SOX18, MAGI3, CD300C, MFHAS1, BCCIP, PCDHA6, NPAS1, CDK14, CD302, SMAD1, PDZRN4, ACVR1C, CD14, HOXA11, CSRP2, NALF2, ZNF22, COL19A1, DCLK1, MAGI2, DACH1,
CCDC122, DNAJB8, KIF21A, KCNQ2, SFRP2, F2R, LORICRIN, EMX1, NEXN, CLDN17, ATP1B1, TLR5, ASTN1, SSX2IP, GRB14, ELOVL7, CADM2, TLX2, IGF2BP2, GNAL, INSM1, C1orf87, RADIL, CPNE6, CD48,
MARVELD2, MAP7, RASSF5, PCDHA5, PVR, PREX1, UNC5C, NCAM2, RAB38, KCNA6, LRRC4, ASIC1, DNAH7, PCDHA12, MDFIC, NUAK2, CALB2, EPHA3, EPOP, SERPINE2, TPO, FBXO27, H2BC21, SLC5A7, HOXA4,
RPH3AL, SGPL1, MIR326, GRIN2D, KLHL1, WNT2B, SPMIP4, ABCA9, GXYLT2, MYCL, PCDHGB3, BCL2L14, STC2, TMED9, PGK1, TTLL13, FOXA1, LMO3, APOB, OLIG1, SMAGP, TRIM67, TYRP1, CPNE5, DNMT3A,
ZIC5, SASH1, AFDN, CDC42BPB, BCAT1, SLC43A1, ENPP1, EPHA2, SUSD3, ATP6V1G3, PHLDB3, GPR12, CD84, PRKAR2A, MIER2, EPHA10, ANKRD34B, JSRP1, CFAP43, BHLHE22, TFAP2A, PLTP, RALYL, FAM110C, BMP3,
SHE, LEMD1, MSX2, CGAS, ACOT1, SKOR2, NRTN, SYCE3, SELENOV, CEP112, DNAJA4, RAPH1, CDH23, ATP10A, FXYD5, F11, GNG4, SMAD9, CCSER1, MCTS2, LMNB2, PARP8, LRP4, MIR9-3, ATOSA,
MMP15, PCDHGA8, VGLL3, UPK3B, GPR62, OR12D2, LACC1, BDNF, NALCN, HOXC11, SLC35F1, CNN3, OR12D3, CDR1, HS3ST1, LTK, C2CD4B, PRRT4, NFATC1, KCNC2, PCDHGB5, IGF2-AS, SATB1, MUSK, CHAC1,
MORC2, ATOH1, PTPN20, NCF2, PPP2R2B, TMTC1, SMARCA2, TKTL2, DMC1, RMST, CNKSR3, MFAP3L, APLP1, SH3BGRL2, SHANK3, KLC3, CACNB4, TUSC1, WNT4, SNTA1, GANAB, ALKAL2, SOX30, PGBD5, LAMP5,
CHRNA7, HOXB5, WRAP73, AMER2, VGF, JAKMIP2, RAB34, PRKCB, TSPAN5, PPP1R3G, MNX1, SOWAHC, NT5C2, MAST4, FERD3L, ADAP2, CUEDC1, SLCO6A1, WNT3A, AIRN, C12orf56, FERMT2, MACC1, IGDCC3, NRCAM,
PCDHGA9, ADGRL3, P3H3, CRLF2, CMIP, FMN2, NSUN7, HEATR5A, CCN1, SYT9, DOP1B, SCN3B, FGF14, ERRFI1, GREM2, CNTNAP5, LBX1, HOXD8, VSTM2L, TRIM52, CPEB1, GP1BB, NR2E1, PLXND1, ZBTB10,
PANK1, HDGFL3, PTPRK, TACO1, ADRB1, SH2D5, PDE4B, XPNPEP1, HLA-A, ZNF831, HOXC12, GRIK1, SCN2A, MAN1C1, DCLK3, ADAMTS16, PIK3IP1, GRHL2, FBXL2, WNT7A, VAV3, PPP1R36, CTSLP3, RNF180, TMEFF2,
RTN4RL2, EPHA5, C8orf88, RNF26, HOATZ, PCNX2, RAB11FIP3, ABCA5, LARGE1, CHRM2, GPAT2, PAH, KLHL40, PTCHD1, SLC29A4, RHOQ, CCND1, SCN9A, PCDHB12, SIM2, FGD4, FAM184A, LYZL4, AGO4, ETS1,
CDH11, SUMO3, ANKS6, GABRG3, SPMIP5, WTIP, EMILIN3, RPP25, SOX5, PCDHA8, PCDHGB1, PGR, HTR7, EIF4E3, WNT2, ZCCHC24, SPMIP3, FAAH, PRRT3, RGS7BP, FOXO1, INPP4A, GUCY2EP, ENPP5, OSR2,
TTLL3, KCNC3, EFNA5, GPR4, RIMS2, KLF4, MARCKS, MTAP, HPCAL1, PNMA8B, PRKAG2, GPR176, FMNL2, FGF2, H2BC27P, C6orf118, MEX3B, GSTO1, MAL2, PTPRD, CCL8, RANBP17, CDV3, TRIM62, KPLCE,
TENT5A, EHD3, BEND7, EMILIN2, SAMD4A, MME, GSC2, SPATS2, PHLDA3, MED12L, GAP43, SAA4, WDFY4, UBE2D4, CDR2L, NUDT16, ADAMTS9, FAM174B, MYCN, CDKN1C, AIG1, TMEM200B, MTCL2, LRRTM1, MSANTD3,
TFAP2E, PCDHA10, FAM43B, PDGFB, ADAM23, CHST2, TMEM229A, ST6GALNAC1, LYPD6, GCNT4, ERMN, EVA1C, SCN1B, SLC24A2, LCE1C, SLC30A4, SEMA5B, KIF13A, PPM1N, NSD1, CA7, PROX1, PLD5, POU3F2, KLF15,
GDPD3, GOLIM4, RGL3, FOXG1, RAB6B, NCAM1, OR56B1, DNER, SGPP2, SLC6A5, HS3ST3B1, OLFM4, SLCO1C1, SYT2, PRICKLE1, KRTAP6-1, OTUD7A, DSEL, HRK, POU4F3, FAM171A2, DNAH8, ADCY3, KCNK9, UCN,
ABCC8, OR4D6, FBXO46, SLC25A27, DCAF12L2, GPRIN1, HSPA1B, RABIF, HOXD9, CNKSR2, SNORD37, SLC30A3, PCDHA1, IFT70A, TMPRSS12, FOXD2, HOOK1, DNAJB3P, PCDHGA12, BMPR1A, PMP22, MRPL36, C11orf16, CNTN4, SGCB,
MIF, CCDC125, KCNK13, SOX1, CACNA1H, DMRTA1, PCDHB13, SHC2, KRTAP7-1, SLCO3A1, GRM7, CRCT1, DDX43, MIR26B, PLCG2, SCAMP1, CD69, BHLHE40, ROBO2, TEAD1, MGAT5B, PDLIM1, ATR, H2AC20, MIIP,
SOWAHB, ACTN1, RIMKLA, PPP1R26, DSP, PCDH19, MINAR1, PDGFA, COL4A3, MTNR1A, PDE4A, ELAVL3, ADAMTS19, CDH1, CCDC40, CHL1, CTNNA2, MAP3K5, KIF6, AGAP2, SNX18, SPTBN4, PARP12, PCDHA7, KCTD12,
FOXQ1, SGK3, PLPP3, EYA2, SATB2, TM4SF4, PARD3B, TWIST2, CLMB, TMEM163, ANO5, PCDHB3, GBX1, GLT1D1, TBX15, ACVRL1, CFAP107, PRR23A, ZIC3, NKAIN1, SLC8B1, TBC1D2, LCE1B, FOXI3, AP1S3,
ARL4C, FAM174C, PHLDA2, TRIM60, NFKB1, NKX1-2, AK4, SLC18A3, C3orf70, CRTAP, KRT75, ENAH, RIPK4, TENM3, CPNE4, BARHL2, KRTAP13-2, FBXO22, HPGD, L3MBTL3, PLPPR4, PID1, EPB41L4A, TMEM247, HOXB2,
SEPTIN12, FZD4, HPN, JAM2, ITGA3, TDRKH, SLC5A5, SMAD7, MANEAL, C10orf90, ARHGAP22, TMEM102, APP, BARX1, NPAS3, NTN1, ZSWIM5, NXPH4, FAM135A, KBTBD12, MEP1A, SNAI1, NAGS, PIGZ, WFDC11,
GLIS1, TFF2, ITGA6, RAPGEF5, MSI1, YAP1, GIPR, TSSK6, RASD2, SYPL2, TRABD2B, JAM3, RBPMS2, TCHHL1, TRHDE, CLDN7, STAC, RYR2, MYO1B, SPSB4, LRRK1, NXPH1, DCC, NBL1, CAMK2D,
IKZF3, ASTL, GRIN3A, LRRFIP1, PTPRG, KIF26B, UNC5D, DDX4, B3GAT2, ARSJ, FOXC1, CITED1, EFCC1, RPRM, GLP2R, MAGEL2, PAK5, LYPD6B, ITGB5, DGKH, HLA-DQB1, ARHGAP29, LY6G6C, ARHGEF10, MACROH2A2,
NUDT11, RPS6KA1, PRSS12, FEZF2, ONECUT2, PARD6G, KCNC4, UNC5A, PCDHB2, CDX1, BNC1, DISP3, CCNO, LYPD1, PPP2R3A, YBX2, EPHX4, TCF7L1, COL25A1, SCGB2B2, INHBB, NR2F1, RGMB, LRFN5, WNT5B,
AJUBA, BEND4, KRTAP24-1, PGPEP1L, SP5, TRANK1, KRTAP26-1, DLL1, UST, MACIR, HENMT1, SPO11, KCTD8, LRRN1, VWA5B2, MAP7D2, VAMP3, JAKMIP3, CHST15, NCS1, JCAD, SERPINB8, SYT10, ID4, NKX6-1,
NLRP4, AKAP13, NR4A1, FNBP1L, DMRT3, SCARF2, GUCY1B1, CYTIP, CRNN, LIPG, TGFB2, KIF2B, FAM169BP, IL1RAP, SPP1, PTPRN2, ATOH8, PAX6, DMP1, USH1G, TUG1, JPH1, LRRN4, SOBP, ADRA1D,
GPR137C, KCNE4, TTN, SLC37A1, SEL1L3, TNNC2, ADAMTS2, PLXNB2, FREM1, APPL2, SLC16A3, LRRC75B, PCDHB6, CD300LD, LSR, FAM228B, GATA6, TLR4, FOXB2, CLEC14A, KRT83, TRIM61, CKAP4, VSX2, PRKG2,
ZNF250, UTF1, HCN2, FAM20A, GABRB3, RALGPS2, B3GNT7, CABLES1, CNTLN, PCDHB19P, SGCE, SLC51A, PLCL1, SPATA7, MIR382, PTGES2, IQSEC3, ABRACL, CHODL, CMTM4, DUOXA2, FIGN, PDHA2, SLC12A2, LIN28A,
SKOR1, MEGF8, NPFFR2, DPYD, PSMB8, PEG10, CEP170B, FST, CDX2, NKX2-1, FOLH1, PROP1, SPRR1B, PAX2, GPC6, DDN, POU3F3, JUN, CRPPA, ZRSR2P1, ACTL6B, PIM3, PCDHB8, FAM171A1, KLF2,
PLXNB1, CACNG2, ENTREP2, MIXL1, F2RL1, SOX7, M1AP, ATP8B1, OR10S1, SEC24D, NPAS2, EBF4, FMNL1, SUSD5, FZD8, DOCK3, CCDC177, CDC14B, CMTM1, UNC13B, KCNK12, CDH2, HMX3, FMN1, ITGBL1,
NSG1, ARHGAP26, DLK2, COL11A1, CHST5, NPY2R, ABCC12, LPAR1, SOX17, PBX1, EMP1, EPS8, ZBTB46, ZIC1, CNTN1, EDIL3, MAP1B, RAB23, ISL1, SLC10A4, SCN11A, MPDZ, PAQR9, DUSP6, P2RX2,
VASH2, PFN2, FAM220A, HS3ST2, FOXF2, LRRK2, ISM1, KCNH7, SLC22A3, CD300LB, LMO7, SLC17A6, GPR149, POGK, ANKRD34A, CHSY3, RASAL2, BTNL2, SLC4A11, ALK, EVX2, ILKAP, LCK, SPRED3, RPL10L,
N4BP3, RAB32, SOHLH2, OSMR, PCGF2, SLC35E4, PCBP2, KCNK4, COL26A1, NAA38, NELL1, BARX2, PLPPR5, KCTD1, NDN, FNDC3B, FZD3, EEIG2, TNIK, ZXDB, LRP11, EFHD1, TNC, ANKRD34C, GRIK4,
PAQR4, ACOT4, KCNJ6, CHD5, OPRD1, TTC34, SPEM2, ADAMTS5, ATE1, CD70, CSHL1, PDE5A, NRG3, ANKRD9, CLDN8, TNFRSF25, HTRA4, ZNF362, FAM20C, LIN7A, SLCO5A1, KRTAP21-1, EOMES, TRIM9, ECEL1,
DUSP2, ZNF629, CASK, CLIC5, USP35, ZSCAN18, ZNF711, HAND2, EMB, ARHGEF26, RORA, MIR184, ZKSCAN7, CLSTN2, MIR219A2, GALNT3, TLE1, PRIMA1, NEUROG2, DUSP4, GPR25, CTIF, FBN2, FBLIM1, ADGRB2,
SLC27A6, KCNJ11, KRTAP19-5, PPP2R2C, INA, LRCH1, PTGFRN, TRIM71, RNF157, HLA-G, SIRT5, PLCB1, EPHX1, SYT6, OR10AD1, TASOR, PLCD3, ZNRF4, SNCAIP, ZNF280D, CELSR3, HS3ST5, LDHAL6B, CIMAP1B, WWTR1,
GALNT13, CRTAC1, FAM78A, CHRM4, KBTBD7, TAF7L, KCNH8, TXNDC16, GDF7, TRAM1L1, BCL6B, LTBP1, L1TD1, ADORA1, SNAP25, ADGRB3, WNK2, GSX1, RUNX1T1, ADRB3, ADGRA2, NAPB, MAPK4, NXNL2, B4GALT6,
PLBD1, MYADM, BTBD16, TRPV2, GPR39, CAMK2B, GPR158, PEX5L, RFX4, CACNA2D1, NRSN2, LOC100505478, HOXD1, PRAMEF12, GPC1, LRRC1, PCDHAC2, SLC60A2, SYT1, TMEFF1, CRYBG1, SYK, OLIG2, JAG2, C1QL1,
PRKD1, LTBP2, IGF2R, INSM2, HOXA9, AGBL4, TNFSF8, PPARG, H1-10, SCMH1, FOXD1, MAML3, PCARE, ISL2, MAP2, FLT3, UNCX, TPM1, CUX1, SH2B2, BASP1, KRTAP22-2, TNRC18, TTC9B, ST6GAL2,
HS6ST3, ZNF202, HSF5, TNFRSF8, WDR5B, PTGS2, MEPE, FLT1, PPFIBP2, CYP2R1, LRRIQ1, NOTUM, OCLN, IER5L, DGKB, TMEM108, AHR, TYMP, TOX, PCDHGA11, PLAGL1, HOXB9, CACNG4, SLC35D3, SLC45A3,
DLGAP2, ZCCHC14, SHROOM1, MRAS, MYPOP, SEPTIN10, OPLAH, CACHD1, EPHB2, BRINP2, PCDHGA7, IRAG2, KPNA1, NDUFA6, OASL, MMP23B, CACNA1A, NNAT, FBN1, WWC1, WT1, PRKAA2, UBE2D1, MYLIP, FOXE3,
KLF7, PCDHB14, TRAF3, KCNMB4, NR3C2, MLXIPL, TRIB2, SLC26A4, MECOM, ADCY1, DCLK2, GLRA3, LPP, TRIM47, PDE3B, ZNF365, QNG1, ESRP1, KCNN2, GPAT3, EGR2, ASCL2, SMTNL2, OBSCN, KSR2,
SMOC1, PITPNM3, GJB2, ACOT6, FAM181A, TIGD4, GRIN1, HMX2, PLEKHA1, PCDHGA4, CIART, KCNG2, DLGAP1, SNURF, FGF4, CELF4, SPINT1, CNMD, APOBEC4, TFAP2D, AGPAT3, BOLA1, RAB15, TBX18, SPOPL,
RNF220, MAP4K3, C3orf80, ZDHHC2, TCP11, NELL2, CTBP2, BMP6, CRHR1, DLGAP3, SFRP5, ZNF580, ADAMTSL3, STK32A, SOX13, WNT5A, STK39, ANKRD44, IFI44, FLT4, HS3ST4, PTPRF, ZNF354A, OBSL1, TMEM178A,
OTUD1, CTSF, MARVELD1, CACNA1B, ADARB1, SLC8A1, ACSS3, ANKRD33B, DMRT2, NEDD4L, WNT10B, MPIG6B, AVPR1A, ITPRIP, PPP3CC, NRIP3, KRTAP13-1, ATF7IP2, CLRN3, TUFT1, DUSP8, CHST12, NES, CMTM7, BNC2,
AKAP11, ONECUT3, PPP1R16B, TEKTL1, DENND5B, IGSF9B, MKX, PRPH, CAVIN1, RUNDC3B, FRAS1, CACNG1, CADPS2, ARHGAP20, NKD1, BGLAP, DOCK8, CTNND2, EML2, TMEM150C, ADAMTS18, PHYHIPL, ANK1, HES7, ST6GALNAC2,
LUZP1, CCDC106, DGKK, BIK, WFIKKN2, SCYL1, SLC7A6, PPP4R4, CGNL1, PLK5, GJC1, PM20D2, EFNA3, FRMD3, F3, ALX3, FSCN1, HSF4, MAPK8IP2, XYLT1, RAP1GAP2, SP9, KDM8, TTC39B, H1-0,
CASZ1, BOLL, PNMA1, GIPC2, TGIF1, OLFM3, SLC4A8, LRRC39, TMEM59L, GGN, SH3GL2, ZNF35, CSRNP3, FNDC10, HDAC7, STAC2, VANGL1, LIPC, RBFOX1, SLC15A1, RIPPLY3, CNR1, P3H2, GALNT12, BCL6,
ZFYVE28, ALKAL1, SEMA5A, PTCHD3, PPFIA2, FOXB1, RTP2, PCDHB18P, PCDH11X, KRT6A, SLC9A2, KCNJ5, MYO10, SPTBN2, SLC22A15, NDUFS6, AKAIN1, SLC12A5, MATCAP1, DLL4, ADCY2, GCNT3, TNXB, IGFBP3, RHOB,
SGO2, ZDHHC23, KCNA3, ATF7IP, HOXA11-AS, TRIM17, GRIN2A, LTB, TBC1D1, KBTBD6, TFAP2B, LOC285423, IZUMO2, KCNC1, TSPAN8, MAB21L1, LSAMP, RND3, SLC35F4, GRID1, NTRK3, FAM149A, PRDM6, REG3A, ZNF804A,
DDAH1, AADACL3, PCDHB15, GJD3, ZNF773, SPAG17, LYPD2, KCNK6, SYNM, ANKRD13B, KIAA0513, KLRG2, TLK2, ZFP42, DNAH5, ADRA2C, GAB1, TBC1D9, MINAR2, TMEM121B, GFRA4, SHISA3, HOXB7, N4BP2L1, PCDHGC5,
CEBPD, LOC100130301, CAPN2, GPC5, L3HYPDH, PABPC4L, LURAP1L, CDKN2B, GRB10, TOX3, NRARP, LFNG, DSCAML1, BTBD3, ADAMTS17, NPR1, ADRA2B, THPO, B4GALNT2, PITX1, A4GALT, CAMK2N1, BCO1, GRAMD1B, TRNP1,
NPTXR, SSTR1, MIR1199, NEURL1, PRPSAP1, TRIL, RGS7, LPGAT1, S100A11, ZNF595, FXYD7, MAP9, SHB, LBH, GPR153, GATA5, KCNA7, LAMB1, C20orf96, PIK3R6, NFIB, MMP17, C1QL4, MIR137, BCL2,
NTNG1, PLXDC2, CCDC166, FGFR3, HMX1, HSPA2, SORCS1, FBP1, GULP1, SACK1F, COBLL1, ZNF143, MEOX2, SYNE2, TSPAN13, LRATD2, HECW2, EPB41L2, SH3RF1, SERPINA1, IDE, BEAN1, KIF3C, NOTCH1, FGFR1,
NPNT, HTR1B, SELENON, EPCAM, ZNF385B, SALL3, NEUROD2, UBE2E2, IQGAP1, HOXD13, ABTB2, ETV1, EN2, KCNMA1, CIBAR1, CGN, UROS, OR5V1, DPYSL5, SLAMF7, CYP1B1, TLE3, PRR18, SULT2A1, TAFA2,
GIPC3, RBM24, IRS1, LRRC18, ZBTB22, B4GALNT4, PCDHAC1, MEGF9, PREX2, RIMS4, C1QL2, PDGFRA, EPHA7, GPR135, EPHB3, FGF8, HOXA13, ALX4, AP5Z1, HRG, ZDBF2, FAT4, FER1L4, CCDC30, TRPM4,
CYP21A2, DUOX2, SRC, MIR34C, GUCY1A1, ANK3, CMTM8, TEKT5, IGSF23, ABCD2, KLRB1, MACROD2, MPPED2, IGFBP4, SEMA7A, STK32B, TESMIN, RNPEP, STEAP2, CFAP58, DOK6, HSD3B1, TMEM200A, GKAP1, NUDT17,
EYA4, ARHGEF17, KCNQ3, C1QTNF4, FAM187B, OLFM2, SPRR3, GYG1, PGCKA1, AADACL4, NECAP2, CLDN23, NOX4, PCDHGB2, SMAD6, PCDH1, TDRD9, IGFBP7, FZD1, PARP16, DMRTC2, NECTIN3, SCN8A, PRSS50, PCDHGC3,
NFKBID, NECTIN1, PTPDC1, PTPRJ, SAMD5, LRRC10B, DRC1, GFRA1, PYGO1, BRINP1, BCOR, SIDT1, EMX2OS, FSTL4, MESP1, DLGAP4, SLC38A4, NKX3-2, PRKCZ, PCDH20, IFNG, RTBDN, PTCHD4, CXXC5, UGGT2,
ITM2C, USP43, PHLDB2, DCAF12L1, BMP8A, SHISA8, DBX2, WNT3, BMAL1, GPR150, NPBWR1, TTC32, MAB21L2, ANKRD63, HRH3, DCBLD1, FRRS1L, DRGX, NKX2-8, UNC79, NUCB1, RAC3, SMARCA5, NRG1, BEND6,
MSX1, RGMA, CADPS, CLIC6, PFN3, PCDHA4, PROSER2, GRIN2C, NYAP2, TSC22D1, PMAIP1, CCDC90B, KCNS3, EGLN1, CHRD, CCER1, RASGRP2, PTPRS, UHRF2, EVA1B, EPAS1, DSCAM, CLSTN1, EGR3, GML,
PNLIP, MOB3B, FOXL3-OT1, RGCC, SYNDIG1, MDFI, HYKK, IRF5, SLC6A15, HIVEP2, PLEKHG4, KCND2, XKR4, NEO1, PRR9, ADAM28, ERBB4, AMOTL2, CD93, SIX2, TAS2R10, MARCHF11, MEIOC, MARVELD3, OVOL2,
VEGFC, ALKBH7, TDRP, CD63, PCDHGB4, MYF5, TANC1, ACOT11, GAD1, MARK1, CYP26A1, WDR86, SLCO4C1, LOX, UGT8, MCTP2, CYP39A1, AUTS2, PCDHA9, FGFBP3, CHRNG, CHST7, HES5, SIRPA, FAM43A,
ELAVL2, ADAMTS20, PCNX1, NWD2, LBP, PLK2, FAM89A, ROR1, CLVS2, PRR22, RASSF3, SOCS3, LGI4, TMEM158, BICDL1, CDC42EP1, ALDH1A2, SEMA4C, FHIT, GPC2, TFF1, PEG3, SMOX, ARTN, ELMO1,
MAPK8IP1, ICA1, GNAQ, SIX1, ACTG1, RASEF, COL4A4, SPOCK3, TP73, JAZF1, NLRP5, L3MBTL4, SPATS2L, DLX3, SLC7A10, CLCF1, NAPRT, ARNT2, APOE, PCLO, MAFA, PSMD14, CCDC141, CKB, VIPR1,
PCDHB11, PCDHGA10, IGF2, TULP2, SLITRK1, ASTN2, PNMA2, PCDHB7, SNED1, PCDH9, NLRP6, PRKCA, GRM3, FAM181B, GFI1, PRKCH, TNFRSF1B, PCDHB9, MGAT3, FAM3C, ETV2, ST8SIA2, TOM1L1, KCNB1, ENPP3,
PXDC1, ERICH3, GRAMD4, PCDHGA5, CLCN4, PDGFC, GRIK2, WIPF1, POM121L2, TWIST1, SNX7, ZFP37, HRH2, SPATA6, LYPD4, ADAM12, TMEM117, TPBGL, LRP3, PDE8A, ZSWIM6, GCGR, OR1D2, ELF2, OPN5,
FBXL7, CACNA2D3, RIN3, MPZL2, MYO5A, SPOCK2, RIMS1, SGIP1, PCDHB10, SCN1A, PDE4DIP, KRT80, TBC1D16, CUX2, SETDB1, ACBD4, SOX12, KRTAP6-2, LAMB2, ADGRV1, PROCA1, TBC1D4, FLNC, BMPER, UBE2U,
SIX3, HMGA2, PCDHB1, BEX4, CYP4V2, C4orf36, CLDN3, RIPPLY2, NUAK1, GDF15, COL8A2, FGF9, IRF1, DPYSL3, ZNF471, PALM2AKAP2, ARHGEF7, ALX1, C1orf53, TEAD4, TRPC4, FOXD3, SOX3, MIAT, RETREG1,
TMEM121, SEZ6, KHDRBS2, TGFBR3, RBMXL2, SERPINA6, SLIT2, NDUFA13, DSE, WASF3, VAX1, ACTL9, KCNH3, FJX1, CDH8, CBR3, RASSF10, ANKRD50, EGR4, LRAT, CELSR2, ADGRA3, RESF1, RNF150, C16orf95,
JUP, HCN1, HOXD10, WNT1, EEF2, SHISA7, KCND3, ADD2, POC1B, GALNT14, CRISPLD1, ZNF518A, HSPA1A, PCDHB5, DBNDD2, JKAMP, KIAA1549L, BMP8B, TDRD1, NAT14, PSPN, DRC12, FOXD4, CCDC57, KLHL3,
DACT1, CDH7, SOX2, GGH, POU3F1, TCF7L2, SLC1A6, ZNF180, SNAP91, ST8SIA1, MEGF11, GREM1, PCDHA2, TCFL5, TMEM181, C2CD4D, CDYL2, PARD3, RELN, PAX9, IRAK3, KCNQ5, GALNT4, CXCR4, RRAS2,
NEFL, PRR15, VLDLR, FGF18, GALR1, GALNTL6, NPTX1, PELI2, NID2, NTN4, ZNF462, LMX1A, ZFPM2, ABCA8, NUDT10, SYDE2, ASAP1, HAP1, REEP1, RPS4Y2, FGF16, GALNT6, KRT85, ZBTB8B, AARD,
WNT9A, ADGRL4, HSPA1L, CDKN2A, PCBD1, USP29, CNIH3, UIMC1, EVA1A, DOC2B, KCNT2, EPHA4, DAZL, CDC50B, RNF215, OR6F1, IMPACT, AP2A2, LINGO2
